Organism: Homo sapiens
Source: Alliance of Genome Resources disease annotations
Evidence codes: IAGP association of genotype and phenotype; IEA electronic annotation; IEP expression pattern; IMP mutant phenotype

Associated genes (10):
- CDKN1A (cyclin dependent kinase inhibitor 1A): marker, IEP PMID:9252195
- CDKN2A (cyclin dependent kinase inhibitor 2A): implicated, IAGP PMID:10922411
- CHD3 (chromodomain helicase DNA binding protein 3): marker via orthology, IEA based on Chd3 (Rno)
- DACT2 (dishevelled binding antagonist of beta catenin 2): implicated via orthology, IEA based on dact2 (Dre)
- HNRNPA2B1 (heterogeneous nuclear ribonucleoprotein A2/B1): marker via orthology, IEA based on Hnrnpa2b1 (Rno)
- KDR (kinase insert domain receptor): implicated, IMP PMID:17414626
- KRAS (KRas proto-oncogene, GTPase): implicated via orthology, IEA based on Kras (Mmu)
- MIR155 (microRNA 155): marker, IEP PMID:28660759
- MYC (MYC proto-oncogene, bHLH transcription factor): implicated via orthology, IEA based on Myc (Mmu)
- RAF1 (Raf-1 proto-oncogene, serine/threonine kinase): marker via orthology, IEA based on Raf1 (Rno)

Further genes annotated to more specific terms (121):
- MAPK9 (mitogen-activated protein kinase 9)
- ACE2 (angiotensin converting enzyme 2)
- CXCR4 (C-X-C motif chemokine receptor 4)
- SMAD7 (SMAD family member 7)
- SMAD4 (SMAD family member 4)
- S100A8 (S100 calcium binding protein A8)
- CCKBR (cholecystokinin B receptor)
- TP73 (tumor protein p73)
- CCND1 (cyclin D1)
- NME1 (NME/NM23 nucleoside diphosphate kinase 1)
- CALR (calreticulin)
- ANXA2 (annexin A2)
- EIF5A (eukaryotic translation initiation factor 5A)
- IL4R (interleukin 4 receptor)
- RALB (RAS like proto-oncogene B)
- MUC4 (mucin 4, cell surface associated)
- NRAS (NRAS proto-oncogene, GTPase)
- CCNE2 (cyclin E2)
- ADAM8 (ADAM metallopeptidase domain 8)
- INS (insulin)
- SRC (SRC proto-oncogene, non-receptor tyrosine kinase)
- PALLD (palladin, cytoskeletal associated protein)
- MMP2 (matrix metallopeptidase 2)
- GSTP1 (glutathione S-transferase pi 1)
- ANXA8 (annexin A8)
- THBS1 (thrombospondin 1)
- VHL (von Hippel-Lindau tumor suppressor)
- HRG (histidine rich glycoprotein)
- HSPA8 (heat shock protein family A (Hsp70) member 8)
- RALA (RAS like proto-oncogene A)
- AKT3 (AKT serine/threonine kinase 3)
- DNMT3B (DNA methyltransferase 3 beta)
- RNF2 (ring finger protein 2)
- PIK3CG (phosphatidylinositol-4,5-bisphosphate 3-kinase catalytic subunit gamma)
- CD40 (CD40 molecule)
- HDAC1 (histone deacetylase 1)
- CCKAR (cholecystokinin A receptor)
- GLIPR2 (GLI pathogenesis related 2)
- VEGFC (vascular endothelial growth factor C)
- PAX6 (paired box 6)
- RAC1 (Rac family small GTPase 1)
- TMPRSS3 (transmembrane serine protease 3)
- MSLN (mesothelin)
- ADGRB1 (adhesion G protein-coupled receptor B1)
- GOT1 (glutamic-oxaloacetic transaminase 1)
- MMP9 (matrix metallopeptidase 9)
- IL4 (interleukin 4)
- FGF2 (fibroblast growth factor 2)
- EIF5AL1 (eukaryotic translation initiation factor 5A like 1)
- HEATR1 (HEAT repeat containing 1)
- RALBP1 (ralA binding protein 1)
- MDM2 (MDM2 proto-oncogene)
- TGFBR1 (transforming growth factor beta receptor 1)
- ALB (albumin)
- AKR7A2 (aldo-keto reductase family 7 member A2)
- E2F1 (E2F transcription factor 1)
- PPARG (peroxisome proliferator activated receptor gamma)
- NTRK3 (neurotrophic receptor tyrosine kinase 3)
- EGF (epidermal growth factor)
- MAPK8 (mitogen-activated protein kinase 8)
- CCNE1 (cyclin E1)
- TGFBR2 (transforming growth factor beta receptor 2)
- FASLG (Fas ligand)
- CDK4 (cyclin dependent kinase 4)
- VEGFD (vascular endothelial growth factor D)
- SERPINA1 (serpin family A member 1)
- ANXA5 (annexin A5)
- MGMT (O-6-methylguanine-DNA methyltransferase)
- L1CAM (L1 cell adhesion molecule)
- PLD1 (phospholipase D1)
- MUC3A (mucin 3A, cell surface associated)
- MUC1 (mucin 1, cell surface associated)
- SMO (smoothened, frizzled class receptor)
- MAPK1 (mitogen-activated protein kinase 1)
- MUC5AC (mucin 5AC, oligomeric mucus/gel-forming)
- KRT7 (keratin 7)
- APOC1 (apolipoprotein C1)
- MEN1 (menin 1)
- FOXM1 (forkhead box M1)
- ADAM9 (ADAM metallopeptidase domain 9)
- PLAT (plasminogen activator, tissue type)
- IGF1R (insulin like growth factor 1 receptor)
- SMAD2 (SMAD family member 2)
- PIK3R2 (phosphoinositide-3-kinase regulatory subunit 2)
- MAPK3 (mitogen-activated protein kinase 3)
- BRAF (B-Raf proto-oncogene, serine/threonine kinase)
- TSC2 (TSC complex subunit 2)
- TP63 (tumor protein p63)
- MIR494 (microRNA 494)
- EIF5A2 (eukaryotic translation initiation factor 5A2)
- PTPRB (protein tyrosine phosphatase receptor type B)
- CDK6 (cyclin dependent kinase 6)
- MET (MET proto-oncogene, receptor tyrosine kinase)
- HRAS (HRas proto-oncogene, GTPase)
- TGFB3 (transforming growth factor beta 3)
- AGR2 (anterior gradient 2, protein disulphide isomerase family member)
- PTPRM (protein tyrosine phosphatase receptor type M)
- CFHR3 (complement factor H related 3)
- MUC5B (mucin 5B, oligomeric mucus/gel-forming)
- JAK1 (Janus kinase 1)
- CD59 (CD59 molecule (CD59 blood group))
- TGFB2 (transforming growth factor beta 2)
- FUBP1 (far upstream element binding protein 1)
- NFKB1 (nuclear factor kappa B subunit 1)
- KDM2B (lysine demethylase 2B)
- BMI1 (BMI1 proto-oncogene, polycomb ring finger)
- TYMP (thymidine phosphorylase)
- ACE (angiotensin I converting enzyme)
- GSTT1 (glutathione S-transferase theta 1)
- RXRA (retinoid X receptor alpha)
- MCM7 (minichromosome maintenance complex component 7)
- MAP2K1 (mitogen-activated protein kinase kinase 1)
- DNMT1 (DNA methyltransferase 1)
- CLDN4 (claudin 4)
- TP53 (tumor protein p53)
- CBX7 (chromobox 7)
- VNN1 (vanin 1)
- FSCN1 (fascin actin-bundling protein 1)
- TGFB1 (transforming growth factor beta 1)
- MAPK10 (mitogen-activated protein kinase 10)
- PMS1 (PMS1 homolog 1, mismatch repair system component)

Disease: pancreatic carcinoma
A pancreas cancer that derives from epithelial cells located in the exocrine pancreas.
Identifier: DOID:4905
Synonyms: carcinoma of pancreas; exocrine pancreas carcinoma; pancreatic acinar carcinoma
Parent terms: is a malignant exocrine pancreas neoplasm; is a carcinoma
Child terms with annotated genes: pancreatic ductal carcinoma (105); pancreatic adenocarcinoma (64); pancreatic solid pseudopapillary carcinoma (1)
